# mitochondrial transcription

Organism: Homo sapiens
Source: Harmonizome dataset GO Biological Process Annotations 2025
Set type: biological process
Association: gene-biological process associations from curated gene annotations
Measurement: association by literature curation

Genes (13):
- FOXO3 (forkhead box O3)
- MRPL12 (mitochondrial ribosomal protein L12)
- MTERF1 (mitochondrial transcription termination factor 1)
- MTERF2 (mitochondrial transcription termination factor 2)
- MTERF3 (mitochondrial transcription termination factor 3)
- MTERF4 (mitochondrial transcription termination factor 4)
- POLRMT (RNA polymerase mitochondrial)
- SLC25A33 (solute carrier family 25 member 33)
- TEFM (transcription elongation factor, mitochondrial)
- TFAM (transcription factor A, mitochondrial)
- TFB1M (transcription factor B1, mitochondrial)
- TFB2M (transcription factor B2, mitochondrial)
- TWNK (twinkle mtDNA helicase)

Link: http://amigo.geneontology.org/amigo/term/GO:0006390
